Chemical Synaptic Transmission (GO:0007268)
Homo sapiens, Enrichr library GO Biological Process 2026

Set type: genes annotated to a Gene Ontology biological process
Resource: http://www.geneontology.org/

Genes (268):
ADORA2A, AGRN, AKAP5, AKAP9, AMPH, APBA1, APBA2, APBA3, APOE, APP, ATXN3, BRSK1, BSN, CACNA1A, CACNA1B, CACNA1E, CACNB1, CACNB2, CACNB3, CACNB4, CBLN1, CBLN2, CDK5, CHAT, CHRFAM7A,
CHRM1, CHRM2, CHRM3, CHRM4, CHRM5, CHRNA1, CHRNA10, CHRNA2, CHRNA3, CHRNA4, CHRNA5, CHRNA6, CHRNA7, CHRNA9, CHRNB1, CHRNB2, CHRNB3, CHRNB4, CHRND, CHRNE, CHRNG, CNIH2, CNIH3, CNP, CORT,
CPLX1, CRH, CRHBP, DBH, DLG1, DLG2, DLG3, DLG4, DLGAP1, DLGAP2, DOC2A, DRD2, DRD4, DRD5, DTNA, DVL1, ELFN1, ELFN2, EXOC4, FCHSD1, FCHSD2, GABARAP, GABBR1, GABBR2, GABRA1,
GABRA2, GABRA3, GABRA4, GABRA5, GABRA6, GABRB1, GABRB2, GABRB3, GABRD, GABRE, GABRG1, GABRG2, GABRG3, GABRP, GABRQ, GABRR1, GABRR2, GABRR3, GAD1, GAD2, GALR3, GIPC1, GLRA1, GLRB, GPR176,
GRIA1, GRIA2, GRIA3, GRIA4, GRID1, GRID2, GRIK1, GRIK2, GRIK3, GRIK4, GRIK5, GRIN1, GRIN2A, GRIN2B, GRIN2C, GRIN2D, GRIN3A, GRIN3B, GRM1, GRM2, GRM3, GRM4, GRM5, GRM7, HAP1,
HAPLN4, HCRT, HCRTR1, HCRTR2, HOMER1, HRH1, HRH2, HRH3, HRH4, HTR1A, HTR1B, HTR1D, HTR1E, HTR1F, HTR2A, HTR2B, HTR2C, HTR4, HTR5A, HTR6, HTR7, KCNC4, KCND2, KCND3, KCNIP1,
KCNIP2, KCNK3, KCNMB1, KCNMB4, KCNN1, KCNQ2, KCNQ3, KIF1B, KIF5A, LIN7A, LIN7B, LIN7C, LPAR3, MAPK1, MBP, MINK1, MPZ, MTNR1B, MYCBPAP, NAPA, NAPB, NLGN3, NPBWR1, NPFF, NPTX1,
NPTX2, NPY, NPY5R, NQO1, NRXN1, NRXN2, NSG1, NTSR1, OMP, OPRK1, PAFAH1B1, PCDHB10, PCDHB11, PCDHB13, PCDHB14, PCDHB16, PCDHB2, PCDHB3, PCDHB4, PCDHB5, PCDHB6, PCDHB9, PDE7B, PDLIM4, PDZD11,
PLP1, PMP22, PNOC, PPFIA3, PRKAR1A, PRKAR1B, PRKAR2A, PRKAR2B, PTEN, PTPRN2, RAPSN, RIC3, RIMBP2, RIMBP3, RIMBP3B, RIMBP3C, RIT2, RPS6KA1, RPS6KA2, RPS6KA3, SCN2B, SDCBP, SHISA6, SLC17A6, SLC17A7,
SLC17A8, SLC18A2, SLC18A3, SLC1A1, SLC1A2, SLC1A3, SLC1A4, SLC1A6, SLC32A1, SLC5A7, SLC6A1, SLC6A2, SLC6A5, SNAP25, SNAPIN, SNCA, SNCB, SNCG, SNPH, SPG11, SST, STAC3, STX1A, STX1B, SYN1,
SYN2, SYN3, SYPL1, SYT1, SYT10, SYT3, SYT5, SYT6, SYT9, TH, TSPOAP1, UNC119, UNC13A, UNC13B, UNC13C, UTS2, VAMP1, VAMP2
